Organism: Drosophila melanogaster
Source: Alliance of Genome Resources disease annotations
Further genes annotated only to more specific terms: 1549
Evidence codes: IEA electronic annotation

Associated genes (63):
- Acbp1 (Acyl-CoA binding protein 1): implicated via orthology, IEA based on ACB1 (Sce)
- Acbp2 (Acyl-CoA binding protein 2): implicated via orthology, IEA based on ACB1 (Sce)
- Acbp3 (Acyl-CoA binding protein 3): implicated via orthology, IEA based on ACB1 (Sce)
- Acbp4 (Acyl-CoA binding protein 4): implicated via orthology, IEA based on ACB1 (Sce)
- cd (cardinal): implicated via orthology, IEA based on MPO (Hsa)
- CG10116 (uncharacterized protein): implicated via orthology, IEA based on LIPG (Hsa)
- CG10163 (uncharacterized protein): implicated via orthology, IEA based on LIPG (Hsa)
- CG10211 (uncharacterized protein): implicated via orthology, IEA based on MPO (Hsa)
- CG13282 (uncharacterized protein): implicated via orthology, IEA based on LIPG (Hsa)
- CG1764 (uncharacterized protein): implicated via orthology, IEA based on DDAH1 (Hsa)
- CG18258 (uncharacterized protein): implicated via orthology, IEA based on LIPG (Hsa)
- CG18641 (uncharacterized protein): implicated via orthology, IEA based on LIPG (Hsa)
- CG34448 (uncharacterized protein): implicated via orthology, IEA based on LIPG (Hsa)
- CG5162 (uncharacterized protein): implicated via orthology, IEA based on LIPG (Hsa)
- CG5665 (uncharacterized protein): implicated via orthology, IEA based on LIPG (Hsa)
- CG6431 (uncharacterized protein): implicated via orthology, IEA based on LIPG (Hsa)
- CG6788 (uncharacterized protein): implicated via orthology, IEA based on FGB (Hsa)
- CG7560 (uncharacterized protein): implicated via orthology, IEA based on MTHFR (Hsa)
- CG9593 (uncharacterized protein): implicated via orthology, IEA based on FGB (Hsa)
- CycB (Cyclin B): implicated via orthology, IEA based on cyb-1 (Cel), cyb-2.1 (Cel), cyb-2.2 (Cel)
- cysu (Curly Su): implicated via orthology, IEA based on MPO (Hsa)
- Delta (delta): marker via orthology, IEA based on DLL4 (Hsa)
- Dsor1 (Downstream of raf1): implicated via orthology, IEA based on MAP2K1 (Hsa)
- eEF1gamma (eukaryotic translation elongation factor 1 gamma): implicated via orthology, IEA based on eef-1G (Cel)
- Gbeta13F (G protein beta subunit 13F): implicated via orthology, IEA based on gpb-1 (Cel)
- Glys (Glycogen synthase): implicated via orthology, IEA based on GYS1 (Hsa)
- Gp93 (Glycoprotein 93): implicated via orthology, IEA based on enpl-1 (Cel)
- Gpxl (Glutathione peroxidase-like): implicated via orthology, IEA based on GPX1 (Hsa) | marker via orthology, IEA based on GPX3 (Hsa)
- GstT1 (Glutathione S transferase T1): implicated via orthology, IEA based on GSTT1 (Hsa)
- GstT2 (Glutathione S transferase T2): implicated via orthology, IEA based on GSTT1 (Hsa)
- GstT3 (Glutathione S transferase T3): implicated via orthology, IEA based on GSTT1 (Hsa)
- GstT4 (Glutathione S transferase T4): implicated via orthology, IEA based on GSTT1 (Hsa)
- Hsc70-1 (Heat shock protein 70 cognate 1): marker via orthology, IEA based on HSPA1A (Hsa)
- Hsp83 (Heat shock protein 83): implicated via orthology, IEA based on hsp-90 (Cel)
- Mcad (Medium-chain acyl-CoA dehydrogenase): implicated via orthology, IEA based on acdh-8 (Cel)
- N (Notch): marker via orthology, IEA based on NOTCH1 (Hsa)
- ND-SGDH (NADH dehydrogenase (ubiquinone) SGDH subunit): marker via orthology, IEA based on Ndufb5 (Rno)
- nec (necrotic): implicated via orthology, IEA based on AGT (Hsa)
- opa (odd paired): implicated via orthology, IEA based on ZIC3 (Hsa)
- p38a (p38a MAP kinase): implicated via orthology, IEA based on pmk-1 (Cel), pmk-2 (Cel)
- p38b (p38b MAP kinase): implicated via orthology, IEA based on pmk-1 (Cel), pmk-2 (Cel)
- p38c (p38c MAP kinase): implicated via orthology, IEA based on pmk-1 (Cel), pmk-2 (Cel)
- Pxt (Peroxinectin-like): implicated via orthology, IEA based on MPO (Hsa)
- ry (rosy): implicated via orthology, IEA based on XDH (Hsa)
- sima (similar): implicated via orthology, IEA based on hif-1 (Cel)
- Spn27A (Serpin 27A): implicated via orthology, IEA based on AGT (Hsa)
- Spn28B (Serpin 28B): implicated via orthology, IEA based on AGT (Hsa)
- Spn28Da (Serpin 28Da): implicated via orthology, IEA based on AGT (Hsa)
- Spn28Db (Serpin 28Db): implicated via orthology, IEA based on AGT (Hsa)
- Spn28F (Serpin 28F): implicated via orthology, IEA based on AGT (Hsa)
- Spn31A (Serpin 31A): implicated via orthology, IEA based on AGT (Hsa)
- Spn38F (Serpin 38F): implicated via orthology, IEA based on AGT (Hsa)
- Spn42Dd (Serpin 42Dd): implicated via orthology, IEA based on AGT (Hsa)
- Spn43Aa (Serpin 43Aa): implicated via orthology, IEA based on AGT (Hsa)
- Spn47C (Serpin 47C): implicated via orthology, IEA based on AGT (Hsa)
- Spn53F (Serpin 53F): implicated via orthology, IEA based on AGT (Hsa)
- Spn55B (Serpin 55B): implicated via orthology, IEA based on AGT (Hsa)
- Spn88Ea (Serpin 88Ea): implicated via orthology, IEA based on AGT (Hsa)
- Spn88Eb (Serpin 88Eb): implicated via orthology, IEA based on AGT (Hsa)
- srl (spargel): implicated via orthology, IEA based on PPARGC1A (Hsa)
- tgo (tango): implicated via orthology, IEA based on aha-1 (Cel)
- Ubr1 (Ubr1 ubiquitin ligase): implicated via orthology, IEA based on UBR1 (Hsa)
- Usf (Usf): implicated via orthology, IEA based on USF1 (Hsa)

Disease: cardiovascular system disease
A disease of anatomical entity which occurs in the blood, heart, blood vessels or the lymphatic system that passes nutrients (such as amino acids and electrolytes), gases, hormones, blood cells or lymph to and from cells in the body to help fight diseases and help stabilize body temperature and pH to maintain homeostasis.
Identifier: DOID:1287
Synonyms: cardiovascular disease; cardiovascular diseases; disease of subdivision of hemolymphoid system
Parent terms: is a disease of anatomical entity
Child terms with annotated genes: autoimmune disease of cardiovascular system (66); cardiovascular organ benign neoplasm (46); heart disease (1087); cardiovascular cancer (32); vascular disease (1229); Cardiovascular Abnormalities (343)
